Gene list: KCNAB1-AS1
Species: Homo sapiens
Database: Enrichr library lncHUB lncRNA Co-Expression
Set type: genes whose expression correlates most with the named gene across public RNA-seq samples
Resource: https://amp.pharm.mssm.edu/lnchub/

Genes (100):
ETV3, OSBPL1A, ARID5A, ADAM32, SERTAD4, JMJD1C, PLIN1, ZNF561, SENP6, SFT2D2, OXTR, TANK, FBXO32, ACTR3B, EGR3, MTMR12, CREB3L2, IRX1, ATP13A5, IL22RA2, CD300LG, KIT, PTCHD1, ZNF644, DENND6A,
NPHP3, UBXN2A, ZNF521, NFIB, RASA2, SMAD2, LRP6, PIK3C2G, EPC1, PIK3R1, MAN1A2, HBP1, ETV6, ZNF570, GABRP, ARL4A, SAV1, INSYN2B, SHC4, ZNF146, RAD51B, CCL28, PTPN14, FTMT, MPZL1,
TIGD2, OR11H1, ROPN1, DOCK7, ZFP82, GRHL1, ZNF260, CRHR1, TLR5, MFGE8, SOCS5, FZD7, DTNB, TFAP2C, TOMM20, WDR3, BICRAL, VTCN1, MAGEB4, ELF5, SHPRH, ATL2, MAML2, ROPN1B, ZNF529,
SFRP1, PAPSS1, MEX3C, STAC2, RCAN1, SMARCA2, TMEM237, MGP, EN1, HORMAD1, CD59, C12orf60, PSME4, TCF7L1, CX3CL1, LINC02210-CRHR1, PADI2, ETV3L, TGFBR3, ZNF791, FMO2, PLCZ1, CSDE1, DST, OGFRL1
